Organism: Homo sapiens
Source: Human Reference Atlas ASCT+B tables
Organ: fallopian tube
References: https://doi.org/10.1016/j.celrep.2021.108978

Gene markers (1):
- CLDN5 (claudin 5)

Cell type: Endothelial cell, fallopian tube
Located in: vasculature of Fallopian tube intramural segment; vasculature of Fallopian tube isthmus; vasculature of Fallopian tube ampulla; vasculature of Fallopian tube infundibulum; vasculature of Fallopian tube fimbria
